increased coronary flow rate
Mus musculus, Mouse Genome Informatics, Mammalian Phenotype annotations of single-gene genotypes

elevated rate of blood flow in the blood vessels supplying the heart

Identifier: MP:0003022
Parent terms: is a abnormal coronary flow rate

Genes whose perturbation gives this phenotype (3):
- Adora3 (adenosine A3 receptor): Adora3<tm1Jbsn>/Adora3<tm1Jbsn> PMID:12003827
- Mb (myoglobin): Mb<tm1Jsc>/Mb<tm1Jsc> PMID:10468637
- Trpv1 (transient receptor potential cation channel, subfamily V, member 1): Trpv1<tm1Jul>/Trpv1<tm1Jul> PMID:16314376
